double-strand break repair
Homo sapiens, Harmonizome dataset GO Biological Process Annotations 2015

The repair of double-strand breaks in DNA via homologous and nonhomologous mechanisms to reform a continuous DNA helix. (Gene Ontology, GO_0006302)

Link: http://amigo.geneontology.org/amigo/term/GO:0006302
Set type: biological process

Genes (125):
ABRAXAS1, ACTR5, AP5S1, AP5Z1, APBB1, APEX1, APLF, ATM, ATP23, ATR, BABAM1, BABAM2, BAZ1B, BLM, BRCA1, BRCA2, BRCC3, BRIP1, CDC45, CDC7, CDCA5, CHEK2, CIB1, DCLRE1C, DDX1,
DTX3L, ERCC1, ERCC4, ESCO2, EYA1, EYA3, FAN1, FEN1, GEN1, H2AX, HELQ, HUS1, HUS1B, INO80, KASH5, KAT5, KDM2A, LIG1, LIG3, LIG4, MAD2L2, MARF1, MCM8, MCM9, MDC1,
MEIOB, MLH1, MMS22L, MORF4L1, MRE11, MSH2, MTA1, MTOR, NABP1, NABP2, NBN, NHEJ1, NSMCE2, PALB2, PARP1, PARP3, PARP9, PAXX, POLA1, POLN, POLQ, PRKDC, PRPF19, PSMD14, RAD21,
RAD21L1, RAD50, RAD51, RAD51AP1, RAD51B, RAD51C, RAD51D, RAD52, RAD54B, RAD54L, RBBP8, REC8, RNF168, RNF8, RPA1, RPA2, RPA3, SEM1, SETMAR, SETX, SFPQ, SFR1, SLX4, SMARCA5, SMC5,
SMC6, SMG1, SPIDR, SWI5, SWSAP1, TDP1, TDP2, TENT4A, TONSL, TP53, TP53BP1, TRIP13, UBE2N, UIMC1, VCP, WDR48, WRN, XRCC2, XRCC3, XRCC4, XRCC5, XRCC6, YY1, ZFYVE26, ZSWIM7
